microRNA set: B3GNT4
Species: Homo sapiens
Database: miEAA, miRTarBase mature

microRNAs (1):
hsa-miR-335-5p
